Organism: Homo sapiens
Source: Enrichr library ARCHS4 IDG Coexp
Set type: genes whose expression correlates most with the named gene across public RNA-seq samples
Resource: http://amp.pharm.mssm.edu/archs4

Genes (299):
ABCC4, AC008072.1, AC009299.4, AC073333.1, AC079248.1, AC079753.4, ACKR2, ACOT11, ACP3, ACRBP, ADAM32, ADAMTSL3, ADGRF2P, ADI1, ADRB3, AKAP19, AKR1B15, AL023806.1, AL136097.1, AL138479.3, ALG11, ALOX12, ALPK1, ANKLE1, ANKRD20A19P,
ANKRD36BP2, ANO7, AP002962.1, APOL4, AQP10, AR, ARHGAP6, ARHGEF9, ARL10, ARL17A, ASB3, ASTN2, ATP10B, ATP5F1AP10, ATP9B, ATXN3, B4GALNT2, BEND2, BLOC1S6, BTBD19, C10orf53, C12orf76, C1orf116, C4orf36, C9orf152,
CABP5, CACNA1B, CAPS2, CAVIN2, CCDC122, CCDC125, CCDC144A, CCDC169, CFAP161, CFAP54, CFAP69, CLEC1B, CLN5, CMTM5, CSMD1, CSTPP1, CTDSPL, CWH43, CXCR2P1, CYB5R4, CYB5R5, CYP46A1, CYSLTR1, DAPP1, DDX11L1,
DDX11L10, DDX11L2, DDX11L9, DELEC1, DLGAP3, DPY19L2P2, E2F6P4, EFCAB12, EFCAB3, EFCAB6, ELOVL7, ENKUR, EPB41L4A, EPN3, EPPIN, ERG, ERVW-1, F13A1, FAM120C, FAM169BP, FAM228B, FAM241A, FAM27D1, FAXDC2, FBXL2,
FBXO15, FCRL5, FO538757.2, FOXA1, FOXD4L5, FOXL2NB, FRK, FRMD3, FSIP2, GADL1, GFI1B, GLIPR1L2, GOLGA2P11, GOLGA2P9, GP1BA, GP6, GPR137C, GRAMD4P3, GRAP2, GSTA6P, GSTO2, H2AC6, HELB, HLA-DQA1, HLA-L,
HLA-V, HNRNPA1P54, HOMER2, HOXB13, HTN1, HTN3, HTRA4, IGFL4, INO80C, INTU, ITGB3, KCNB1, KCNE4, KCNJ5, KCNV1, KIAA1328, KIAA2012, KIF28P, KLK2, KLK4, KYNU, LDHAL6CP, LGALS12, LHFPL5, LIMS1,
LIMS3, LINC02898, LMAN1L, LRRC26, LY6G6E, LY6G6F, MAB21L3, MAP3K7CL, MARCHF2, MARK2, MAX, MC2R, MCF2L2, METTL21EP, MFAP3L, MIPOL1, MIR1199, MMD, MORC1, MORC4, MPIG6B, MROH7, MTRFR, MYLK3, MYORG,
NAT8B, NCBP2L, NDP, NDRG1, NEDD4, NOPCHAP1, NXNL2, ODF2L, OLA1P3, OR11A1, P2RY12, PARP15, PCSK5, PEAK1, PF4, PF4V1, PGM5P2, PLA2G12A, PMEPA1, POTEC, POTEI, POU2AF1, PPBP, PPBPP2, PPIAL4G,
PRAC1, PRKAR2B, PTCRA, PTGS1, PTP4A2P2, PTPN18, RASEF, REXO1L1P, RGS10, RGS18, ROCK1P1, RP1-130L23.1, RP11-10O17.1, RP11-1180F24.1, RP11-12A20.7, RP11-142C4.5, RP11-153M7.3, RP11-157L3.11, RP11-216M21.1, RP11-308D16.2, RP11-432M8.5, RP11-434D2.9, RP11-452D2.2, RP11-455G16.1, RP11-47I22.4,
RP11-526A4.1, RP11-536C10.3, RP11-574M7.1, RP11-578F21.9, RP11-749H20.3, RP11-814E24.1, RP11-822E23.6, RP3-370M22.8, RP5-1063M23.3, RPAP2, RPL23AP66, RUFY1, SCGB1C1, SCGB1C2, SEC14L5, SELP, SH3BGRL2, SHANK1, SHC4, SHISA9, SHISAL2A, SIM2, SLC14A2, SLC22A20P, SLC45A3,
SLC4A5, SLFN12L, SPATA6L, SPDEF, SPON2, SRD5A1, STEAP2, STK33, SULT1B1, SZT2, TAC4, TCAF2, TCP11L1, TCTN1, TEX35, TEX9, TIGD1, TMEM182, TMEM212, TMEM40, TMPRSS2, TPH2, TPM3P9, TPTEP1, TRAPPC3L,
TRBV7-5, TREML1, TRGV9, TRPM8, TTC34, TTC7B, TUBB1, UNC80, UTS2B, WDPCP, WFDC1, WHAMMP2, WHAMMP3, WTIP, XK, XRCC2, XXBAC-BPG32J3.20, ZC3H11D, ZDHHC15, ZNF185, ZNF471, ZNF585B, ZNF670-ZNF695, ZSCAN30

Gene list: CHRNA2 IDG ionchannel ARCHS4 coexpression
